Organism: Homo sapiens
Source: Harmonizome dataset PFOCR Pathway Figure Associations 2024
Set type: pathway
Association: protein-pathway associations extracted from figures in published literature
Measurement: association by literature curation

Genes (11):
TBP, IFNG, ELK1, JAK2, VIP, JUNB, CD14, STAT1, TLR4, JAK1, IRF1

Gene list: PMC2071927__F2
TUNING IMMUNE TOLERANCE WITH VASOACTIVE INTESTINAL PEPTIDE: A NEW THERAPEUTIC APPROACH FOR IMMUNE DISORDERS (Pathway Figure Optical Character Recognition, )
Study: PMC2071927
Link: https://pfocr.wikipathways.org/figures/PMC2071927__F2.html
